# transcription elongation-coupled chromatin remodeling

Organism: Xenopus tropicalis
Source: Gene Ontology annotations
Aspect: biological process
Evidence codes: IBA biological aspect of ancestor; IEA electronic annotation; ISS sequence or structural similarity

A chromatin remodeling process that reestablishes the chromatin structure following the passage of RNA polymerase II during transcription elongation, thus preventing cryptic transcription initiation.

Genes annotated directly (3):
- supt6h (SPT6 homolog, histone chaperone): acts upstream of or within, IEA
- usp15 (ubiquitin specific peptidase 15): acts upstream of or within, ISS | involved in, IBA
- supt4h1 (SPT4 homolog, DSIF elongation factor subunit): acts upstream of or within, IEA

Identifier: GO:0140673
Synonyms: co-transcriptional chromatin reassembly; euchromatin maintenance during transcription elongation; maintenance of chromatin integrity during transcription elongation by RNAPII; maintenance of transcriptionally active chromatin during transcription elongation; transcription elongation coupled chromatin remodeling; transcriptional elongation-coupled chromatin remodeling
Parent terms: is a chromatin remodeling; part of transcription elongation by RNA polymerase II
